Transcription factor: BRF2 (BRF2 general transcription factor IIIB subunit)
Species: Homo sapiens
Database: ChEA3 tissue library, breast
Content: genes co-expressed with the factor in samples of this tissue

Co-expressed genes (300):
PLPBP, ERLIN2, PLPP5, RAB11FIP1, ASH2L, DDHD2, NSD3, TM2D2, RP11-863K10.4, EIF4EBP1, ZNF703, RERG, NDUFA11, GPAT4, CAPS, LSM1, ABCD3, TESMIN, CLPSL2, PGLYRP2, SMIM19, VMAC, ZMAT4, ETNK2, SLC39A11,
BAG4, GOLGA2, RANBP3, ZNF92, TMED2, DNALI1, BLVRA, NEIL2, GOLGA7, FGFR1, GLRA3, SEC11C, NKAIN1, TLCD4, ARFIP2, FNBP1L, FADD, NT5CP2, KCNH1, FKBP4, INSR, NXPH3, ZNF32, CTD-2144E22.11, ALG8,
TMED4, SLC52A3, SERPINH1P1, PDZK1, COPZ1, KLHDC9, PLPPR3, SDF2, ZNF747, AGR2, STARD10, TBL2, LTAP1, COPS5, AAR2, ATRAID, NOVA1, VAV3, SUB1, SLC1A4, ZCCHC8, PPP1CA, RPP25L, TSPAN13, UTP18,
PIGS, AIP, NDUFC2, TMEM9, DDX5, ANXA6, SPINK13, DHRS13, TCEA3, RALGPS1, SERPINA2, RPS6KB2, PMVK, DNAJB1P1, NDUFAF1, DRC10, TOB1, SLC25A36P1, TOMM40L, LRRC23, NAXE, NPY5R, FRS2, AKR7A3, GAPDHP23,
FNDC11, H2AJ, RNF187, SSR2, HSD17B10, TMCO1, COMMD3, HOXC10, LMO1, RP11-494O16.3, RP5-862K6.4, RPS3AP5, ASIC2, ERAL1, SMIM22, SLC44A3, TMEM62, ZNF664, KNTC1, AFF3, CCDC167, STMN3, SHISA4, ERGIC3, DNAL4,
MAD2L2, HDAC11, EOLA1, TMEM186, ZSCAN20, MAGED2, APLP1, AP003419.11, PIGT, SCAMP3, MTX1, CRABP2, HMGN2P40, KRT8P36, TMEM270, LMX1B, RNF14, CCDC110, GAMT, TIMM17B, STYXL1, AC024592.12, DCAF10, NHERF1, RP11-548K12.7,
CYB5AP5, ZNF555, ZNF415, DEF6, TMEM268, LHFPL1, AC138035.3, BST2, ANO1, LMAN2L, TMBIM6, ZNF689, GYG1P1, AC013399.3, PRSS36, SHC1P1, RP11-6B19.3, RPSAP66, OR2L2, RIBC1, R3HDM4, IZUMO1R, IMP3P1, AC004556.1, AC068831.12,
CTD-2555K7.3, ACNATP, OR7A18P, POM121L10P, COA3, DUSP8P2, ERO1B, RPSAP34, MRPS35, FGFR3P1, C10orf62, DMRTB1, RP5-998G20.1, PPP2R5A, ZNF304, GLUD1P3, RP11-345P4.11, CHRM4, TMEM235, PGA5, NYX, KRT8P19, AC114814.2, AC111200.7, CICP7,
SPCS2, DPEP3, NPAP1P6, HAX1, U51561.1, RP11-709P2.1, AC093166.2, GAPDHP45, SLC25A38, EIF2B1, RP11-20P5.2, MRPL21, NAGA, SPMAP1, RP4-562J12.1, ACTL7B, ACOT1, TRIM60P18, RP1-159M24.1, OR2P1P, MTND2P17, MRPS21P2, ATRIP, OR51S1, NDUFS2,
EFHD1, FAAH2, CLRN2, PAK1, TMEM17, IL17B, LY6L, EOLA2, IK, AC002523.1, PEAK3, NUS1P3, MACIR, AC006130.4, OR10H1, ARL1, ATP6V1H, CCDC22, KRT8P11, IFNA10, GNAT1, STK16, CLNS1A, DAGLB, LRRC73,
TAS1R2, GAPDHP21, CDNF, RRP7A, PLPP4, CH507-236L23.5, ZNRF2P3, PSENEN, TGIF2-RAB5IF, MARK2P17, BNIPL, KRT74, CHCHD2, MAPK13, CHMP2A, OR4A4P, CHMP4B, PAFAH1B3, ECM1P2, SLC4A9, NENF, RP11-570J4.2, TAAR2, RP11-77K12.7, UGT2A2,
ADAMTSL1, NDUFB11, AMFR, RBKS, BMS1P8, PHOX2B, PLGRKT, RPL34P29, AC097523.1, TSKU, CFAP184, FGF6, DMC1, DNASE2, ARL3, FATE1, OR4B1, UBBP3, CSTF2T, RP11-420L9.2, RP11-351O2.2, HHAT, UNC5D, TMEM141, CAPZA3
